Set: Acute laryngitis and tracheitis
Species: Homo sapiens
Database: Enrichr library PheWeb 2019
Set type: genes mapped to variants associated with a trait
Resource: http://pheweb.sph.umich.edu/

Genes (16):
- BTBD8 (BTB domain containing 8)
- DIRC3 (disrupted in renal carcinoma 3)
- DPY30 (dpy-30 histone methyltransferase complex regulatory subunit)
- EPHX4 (epoxide hydrolase 4)
- MEMO1 (mediator of cell motility 1)
- PARP10 (poly(ADP-ribose) polymerase family member 10)
- PCSK5 (proprotein convertase subtilisin/kexin type 5)
- PLEC (plectin)
- RPAP2 (RNA polymerase II associated protein 2)
- SLC30A6 (solute carrier family 30 member 6)
- SORCS2 (sortilin related VPS10 domain containing receptor 2)
- SPAST (spastin)
- SSPN (sarcospan)
- TMPRSS2 (transmembrane serine protease 2)
- TNS1 (tensin 1)
- ZFAT (zinc finger and AT-hook domain containing)
